# hematopoietic system disease

Organism: Homo sapiens
Source: Alliance of Genome Resources disease annotations
Further genes annotated only to more specific terms: 920
Evidence codes: IAGP association of genotype and phenotype; IDA direct assay; IEA electronic annotation; IEP expression pattern

A disease of anatomical entity that has material basis in hematopoietic cells.

Associated genes (16):
- CYP2C19 (cytochrome P450 family 2 subfamily C member 19): implicated, IAGP PMID:21108329
- MTHFR (methylenetetrahydrofolate reductase): implicated, IAGP PMID:21984221
- CYB5A (cytochrome b5 type A): implicated via orthology, IEA based on cytb-5.1 (Cel)
- CYB5B (cytochrome b5 type B): implicated via orthology, IEA based on cytb-5.1 (Cel)
- MUC1 (mucin 1, cell surface associated): marker, IEP PMID:12186700
- VDR (vitamin D receptor): implicated via orthology, IEA based on vdra (Dre)
- BCL2L1 (BCL2 like 1): marker, IEP PMID:12111784
- XK (X-linked Kx blood group antigen, Kell and VPS13A binding protein): implicated, IAGP PMID:8004674
- MEFV (MEFV innate immunity regulator, pyrin): implicated, IAGP PMID:20518828
- GSTM1 (glutathione S-transferase mu 1): implicated, IAGP PMID:11792413
- ABO (ABO, alpha 1-3-N-acetylgalactosaminyltransferase and alpha 1-3-galactosyltransferase): implicated, IDA PMID:19274076
- GSTP1 (glutathione S-transferase pi 1): implicated, IAGP PMID:18540691
- SERPINE1 (serpin family E member 1): implicated via orthology, IEA based on Serpine1 (Rno)
- ETV6 (ETS variant transcription factor 6): implicated, IAGP PMID:11319801
- PON1 (paraoxonase 1): implicated, IAGP PMID:22800774
- GSTT1 (glutathione S-transferase theta 1): implicated, IAGP PMID:11792413

Associated genes: implicated, IAGP (4):
- A4GALT (alpha 1,4-galactosyltransferase (P1PK blood group))
- PKLR (pyruvate kinase L/R)
- B3GALNT1 (beta-1,3-N-acetylgalactosaminyltransferase 1 (Globoside blood group))
- B4GALNT2 (beta-1,4-N-acetyl-galactosaminyltransferase 2 (SID blood group))

Shown not to apply (3):
- GSTM1 : not implicated, IAGP PMID:10383893
- UGT1A1 (UDP glucuronosyltransferase family 1 member A1)
- MTHFR : not implicated, IAGP PMID:21984221

Identifier: DOID:74
Synonyms: Blood Disease; blood diseases; blood disorder; blood dyscrasia; disease of haematopoietic system; disease of hematopoietic system
Parent terms: is a disease of anatomical entity; is a Hemic and Lymphatic Diseases
Child terms with annotated genes: Kabuki syndrome (2); pancytopenia (6); blood coagulation disease (343); anemia (270); Rh isoimmunization (1); blood group incompatibility (1); bone marrow disease (303); blood protein disease (192); polycythemia (24); polyagglutination (1); Hematologic Neoplasms (461); acanthocytosis (1); leukocyte disease (275)
